Transcription factor: ZNF461 (zinc finger protein 461)
Species: Homo sapiens
Database: ChEA3 tissue library, innate immunity
Content: genes co-expressed with the factor in samples of this tissue

Co-expressed genes (300):
WDR87, ZIK1, FMR1NB, RP11-361M10.3, RP11-792A8.3, ALOX12P2, TM4SF18, AC093838.4, RP11-106D4.3, RP11-49K24.5, RP11-322D14.1, IGHV4-31, GTF2IP6, RP11-777F6.3, CIMIP2C, RP11-263C24.3, RP11-775L16.1, TMEM256P2, RP11-526K21.2, TRAV18, CLK3P2, HPR, IGHV3-11, AC016694.2, OR1S1,
RP11-760D2.12, NDUFA5P3, DUX4L16, OR2X1P, ZNF29P, CTD-3233P19.7, OR52M1, RPSAP43, RP11-70K10.2, CTD-2195M18.2, OR5D14, MTCO2P3, OR4K17, AC009945.4, RPS27P22, HLA-Z, SLC25A15P3, HMGN2P30, AC010086.1, RHOQP1, CYMP, NACAP7, ZNF705B, RP5-892G5.2, RNF138P1,
POM121L6P, TAS2R43, EVX1, RP11-723O4.3, NDUFB4P8, RPL31P52, C6orf58, HMGB1P45, KRT8P3, RP11-562A8.1, AC141272.1, FDPSP6, KRTAP5-4, ZDHHC20P4, POM121L14P, POU5F1P4, AC008746.5, HMGB3P20, CIAPIN1P, RP11-344P13.3, RP11-244E17.1, IGLV1-47, TAS1R3, RP11-157F20.1, RP11-430H12.2,
HOXA4, GTF2IP2, AC006946.12, RP11-883G10.1, AC019181.3, RP11-280O24.3, DMBT1, RP11-173E2.1, CAPN13, RP11-403I13.10, RP11-532F6.2, RP11-544A12.5, OFD1P17, CTA-351J1.1, CD19, ATP2C2, PPIAP20, COQ10A, TNFRSF13B, PRDM9, AC068134.10, ATP8A2P3, DQX1, RP11-99A14.1, SERPINA2,
CHRNG, OCLM, TMC1, FAM185BP, RP11-23J18.1, PTCD2, DUX4L46, FRMD8P1, CPNE5, C20orf204, LRRC14B, ZKSCAN3, RPL35AP21, SETP3, HNF4G, ZNF860, KRT72, PKHD1, FDPSP3, SMARCE1P5, AC016582.2, RP11-486M3.3, RBM22P4, ATG9B, SMPD4P1,
FAM153A, SLC36A3, AC139085.2, RAET1K, CTD-2062A1.2, PCDHA10, IGKV3-15, ACSM6, POM121L7P, FOXS1, WDR89, RIMBP2, ZNF689, PTPRCAP, SLC6A20, KANSL2, MEP1B, SPIN3, FCRL2, ZNF586, RP1-278E11.3, RP11-134K13.2, CT476828.21, CT476828.5, KRT17P5,
NFE2L3P1, CLRN1, RORC, PPP1R2P1, ALDH8A1, RP11-118H4.1, AC012513.4, GOLGA8F, RP4-809F4.1, ANKRD34A, ZNF571, ASIC4, RP11-156P1.2, RP11-364L4.1, TEX35, IGHJ3, ZNF304, TMEM25, OR7A5, RPS18P6, PLSCR2, LA16C-17H1.3, CPLX4, HM190170.1, USPL1,
CDC40, TMEM14EP, PDC, RPSAP5, ANKRD62, RPL3P8, METTL21EP, EFCAB8, IGLJ3, POTEH, OR10V3P, RPL7P6, ABCA17P, HELQ, YARS2, KIF19, GRM4, ZNF669, PNPLA5, ACKR2, KRT17P7, MITD1, RP11-763B22.3, LDLRAD1, ZNF658B,
ZNF429, ARIH2OS, ASLP1, UBE3D, BLK, GUSBP2, CRACR2B, SFMBT1, PATL2, C10orf71, CTD-2026D20.3, EIF5AP2, DDX53, AL365202.1, ZNF814, TANGO6, PSORS1C1, IGHV3-23, FARP2, DHODH, IGHV3-48, ZNF486, STKLD1, RP11-460E7.8, RPS15AP10,
KCNJ10, NLRC5, CCDC144NL, CENPQ, TMEM38A, SLC7A6OS, REDIC1, ANKUB1, RP11-564A8.4, PCGF6, C19orf44, RP11-234N17.1, LINC00933, PIGW, MYOZ3, RC3H1, RPL21P7, ENAM, OXSM, LGALS14, RPL24P7, GLI1, PDZK1, MTM1, PRORY,
RP4-612C19.2, RPL23AP74, SLC5A5, ZNF407, MPV17L2, RP11-290L7.5, OR13I1P, C6orf163, RP11-646D13.1, NEB, TBCK, IGHM, RP11-641C17.2, VCPIP1, SEC14L4, CALHM1, ZNF568, RP11-130L8.3, GPHRB, PMS2P9, RPL12P8, ONECUT3, IGHV1OR15-1, RP11-294C11.4, PRSS16,
AL137860.1, CTD-3006G17.2, RP11-435P24.2, USP44, RPL7AP8, CDK4P1, TMEM156, POLG2, UBTFL8, XAGE5, TAF2, GRPEL2, RP11-804M7.1, CNEP1R1, DNAJB13, ZNF154, AK9, PIF1, CTC-543D15.1, CTC-457E21.5, UBA52P8, OLAH, PTCHD1, AP006285.1, AP006285.2
